Organism: Drosophila melanogaster
Source: Alliance of Genome Resources disease annotations
Evidence codes: IEA electronic annotation

Associated genes (3):
- S6k (Ribosomal protein S6 kinase): implicated via orthology, IEA based on Rps6kb1 (Rno)
- CG34448 (uncharacterized protein): implicated via orthology, IEA based on Lipc (Rno)
- Mcr (Macroglobulin complement-related): marker via orthology, IEA based on A2m (Rno)

Further genes annotated to more specific terms (122):
- CG7560 (uncharacterized protein)
- Pkcdelta (Protein kinase C delta)
- Ance-3 (Ance-3)
- Acer (Angiotensin-converting enzyme-related)
- Spn28Dc (Serpin 28Dc)
- CG3556 (uncharacterized protein)
- CG9095 (uncharacterized protein)
- Rel (Relish)
- Idgf2 (Imaginal disc growth factor 2)
- Ance-4 (Ance-4)
- Nup358 (Nucleoporin 358kD)
- Rrp4 (Rrp4)
- Ho (Heme oxygenase)
- GstT3 (Glutathione S transferase T3)
- nonA (no on or off transient A)
- CG10621 (uncharacterized protein)
- Cyp303a1 (Cytochrome P450 303a1)
- Ts (Thymidylate synthase)
- Spn28Db (Serpin 28Db)
- Hex-A (Hexokinase A)
- ry (rosy)
- tj (traffic jam)
- Jheh1 (Juvenile hormone epoxide hydrolase 1)
- SPARC (Secreted protein, acidic, cysteine-rich)
- Cyp18a1 (Cytochrome P450 18a1)
- Ras85D (Ras oncogene at 85D)
- Hmbs (Hydroxymethylbilane synthase)
- Aptx (aprataxin)
- cindr (CIN85 and CD2AP related)
- Idgf3 (Imaginal disc growth factor 3)
- Spn31A (Serpin 31A)
- Ku80 (Ku80)
- nec (necrotic)
- Spn53F (Serpin 53F)
- N (Notch)
- p53 (p53)
- Stat92E (Signal-transducer and activator of transcription protein at 92E)
- Grp170 (Grp170 co-chaperone)
- Btk (Bruton tyrosine kinase)
- Spn38F (Serpin 38F)
- glob1 (globin 1)
- Idgf6 (Imaginal disc growth factor 6)
- DNAlig4 (DNA ligase 4)
- Zir (Zizimin-related)
- Cht7 (Chitinase 7)
- Myc (Myc)
- da (daughterless)
- Ance-2 (Ance-2)
- Gpxl (Glutathione peroxidase-like)
- Snmp1 (Sensory neuron membrane protein 1)
- GstT1 (Glutathione S transferase T1)
- Ccn (Ccn)
- CG15529 (uncharacterized protein)
- Spn88Eb (Serpin 88Eb)
- CG6788 (uncharacterized protein)
- Spn28B (Serpin 28B)
- Ance-5 (Ance-5)
- Pi3K21B (Pi3K21B)
- Spn43Aa (Serpin 43Aa)
- Sec61alpha (Sec61 alpha subunit)
- Dis3 (Dis3)
- Idgf5 (Imaginal disc growth factor 5)
- spo (spook)
- spn-B (spindle B)
- Snmp2 (Sensory neuron membrane protein 2)
- robo2 (roundabout 2)
- Mvk (Mevalonate kinase)
- robo3 (roundabout 3)
- Mdr49 (Multi drug resistance 49)
- Mdr65 (Multi drug resistance 65)
- Hrd3 (HMG-coA reductase degradation 3)
- robo1 (roundabout 1)
- Idgf4 (Imaginal disc growth factor 4)
- Cht10 (Chitinase 10)
- CycD (Cyclin D)
- Cbl (Cbl proto-oncogene)
- key (kenny)
- Spn88Ea (Serpin 88Ea)
- Jheh3 (Juvenile hormone epoxide hydrolase 3)
- Myd88 (Myd88)
- cact (cactus)
- Ance (Angiotensin converting enzyme)
- Bhmt (Betaine-homocysteine S-methyltransferase)
- Jheh2 (Juvenile hormone epoxide hydrolase 2)
- Catsup (Catecholamines up)
- Ranbp21 (Ranbp21)
- Pu (Punch)
- Pc (Polycomb)
- Idgf1 (Imaginal disc growth factor 1)
- Xpd (Xeroderma pigmentosum D)
- Spn47C (Serpin 47C)
- Hasp (Hig-anchoring scaffold protein)
- GstT4 (Glutathione S transferase T4)
- Hex-C (Hexokinase C)
- CG14882 (uncharacterized protein)
- Pbgs (Porphobilinogen synthase)
- Ercc1 (Ercc1)
- spok (spookier)
- CG10226 (uncharacterized protein)
- rg (rugose)
- Cyp304a1 (Cytochrome P450 304a1)
- Spn27A (Serpin 27A)
- GstT2 (Glutathione S transferase T2)
- Lerp (lysosomal enzyme receptor protein)
- hop (hopscotch)
- Cht9 (Chitinase 9)
- Spn28F (Serpin 28F)
- Sod2 (Superoxide dismutase 2 (Mn))
- Nos (Nitric oxide synthase)
- alpha-Spec (alpha Spectrin)
- Cph (Chronophage)
- Hex-t2 (Hexokinase testis 2)
- Cyp305a1 (Cytochrome P450 305a1)
- Pits (Protein interacting with Ttk69 and Sin3A)
- Ae2 (Anion exchanger 2)
- Mdr50 (Multi drug resistance 50)
- Spn42Dd (Serpin 42Dd)
- Cortactin (cortactin)
- mei-P26 (meiotic P26)
- Spn28Da (Serpin 28Da)
- Tsp96F (Tetraspanin 96F)
- nonA-l (nonA-like)

Disease: blood protein disease
Hematologic diseases caused by structural or functional defects of BLOOD PROTEINS.
Identifier: DOID:620
Synonyms: blood protein disorder; blood protein disorders
Parent terms: is a hematopoietic system disease
Child terms with annotated genes: sickle cell disease (25); dysgammaglobulinemia (5); agammaglobulinemia (15); antithrombin III deficiency (14); protein C deficiency (1); Hypoproteinemia (1); Paraproteinemias (74); Hypergammaglobulinemia (2)
